centromeric DNA binding
Dictyostelium discoideum, Gene Ontology annotations

Binding to a centromere, a region of chromosome where the spindle fibers attach during mitosis and meiosis.

Identifier: GO:0019237
Synonyms: centromere binding
Parent terms: is a sequence-specific double-stranded DNA binding
Aspect: molecular function
Evidence codes: IBA biological aspect of ancestor

Genes annotated directly (1):
- mlh3 (MutL DNA mismatch repair protein): enables, IBA
